Compound: AMG 511
Species: Homo sapiens
Database: Probes & Drugs

Targets (6):
- PIK3CB (phosphatidylinositol-4,5-bisphosphate 3-kinase catalytic subunit beta): cellular pActivity 8.22
- PIK3CD (phosphatidylinositol-4,5-bisphosphate 3-kinase catalytic subunit delta): cellular pActivity 8.7
- PIK3CA (phosphatidylinositol-4,5-bisphosphate 3-kinase catalytic subunit alpha): biochemical pActivity 8.4
- PIK3CG (phosphatidylinositol-4,5-bisphosphate 3-kinase catalytic subunit gamma): cellular pActivity 9.0
- MTOR (mechanistic target of rapamycin kinase): biochemical pActivity 4.83
- PIK3R1 (phosphoinositide-3-kinase regulatory subunit 1): cellular pActivity 8.4
